GO0044297 cell body
Rattus norvegicus, miEAA, miRWalk GO mature

microRNAs (19):
- rno-let-7a-5p
- rno-let-7b
- rno-let-7b-5p
- rno-let-7c-5p
- rno-let-7d-3p
- rno-let-7i
- rno-let-7i-5p
- rno-miR-129-5p
- rno-miR-138-5p
- rno-miR-150-5p
- rno-miR-185-5p
- rno-miR-223-3p
- rno-miR-26a-5p
- rno-miR-290
- rno-miR-320-3p
- rno-miR-338-3p
- rno-miR-342-3p
- rno-miR-382-5p
- rno-miR-92a-3p
